Organism: Homo sapiens
Source: Enrichr library Rummagene kinases
Set type: gene sets mined from supplementary tables of open-access papers
Resource: https://rummagene.com/

Genes (105):
HSP90AB3P, HNRNPA3, VIM, WARS1, PARP1, PRPF6, PPP1R12A, HNRNPA2B1, TUBB6, NOL7, RPL4, P4HB, ATP5F1A, ADRM1, KRR1, HNRNPK, HSP90AB1, PGK1, PRRC2C, TUBB4B, HSPD1, CDC37, HSPA1A, EIF4G1, U2AF2,
TMPO, DBN1, NAT10, PTBP1, NUCLEOLIN, NACA, RBM14-RBM4, HNRNPA1, CCT2, TAF15, LDHB, FUBP3, ACTC1, PDLIM1, PPP1R9B, MCM3, TCP1, PABPC4, FLNA, PAICS, EIF3E, THRAP3, XRCC6, SNW1, HSPA8,
FBL, CEP97, RPL24, NUP153, ALDOA, NKRF, HNRNPA1L2, NUFIP2, ACIN1, HNRNPA1L3, ANXA2P2, TUBB2B, HSPA9, PDIA4, CTTN, XRCC5, PRDX1, HNRNPUL1, ACSL4, PAWR, KRT8, PRPF3, PABPC3, TKT, SART1,
TUBB3, SFPQ, CALR, HSP90AA4P, ANXA2, PHB2, SERBP1, CLIC1, GAPDH, NUP62, RPS18, SLC25A5, NAP1L1, HSP90AA1, RPSA2, ACTG1, RPL5, HSPA5, RPL8, FUS, PABPC1, TRIM28, RPSA, PA2G4, RPL6,
AHNAK, GDI2, EEF1G, TUBB, RBM14

Set: PMC9217955-41598 2022 14933 MOESM8 ESM.xlsx-Dataset Comparisons-97 Common Elements In MASTL-IP And Hermida MASTL
Study: PMC9217955
